Phenotype: decreased femur maximal load
Species: Mus musculus
Database: Mouse Genome Informatics, Mammalian Phenotype annotations of single-gene genotypes
Description: decrease in the maximal load (N) that can be sustained by the femur
Identifier: MP:0013633
Parent terms: is a decreased bone strength

Genes whose perturbation gives this phenotype (4):
- Col1a1 (collagen, type I, alpha 1): Col1a1<em1Nju>/Col1a1<+> PMID:31369917
- Fgfr3 (fibroblast growth factor receptor 3): Fgfr3<tm3.1Llm>/Fgfr3<+> PMID:37345656
- Clec11a (C-type lectin domain family 11, member a): Clec11a<em1Sjm>/Clec11a<em1Sjm> PMID:27976999
- Ppib (peptidylprolyl isomerase B): Ppib<Gt(RST139)Byg>/Ppib<Gt(RST139)Byg> PMID:24968150
